Organism: Homo sapiens
Source: Harmonizome dataset CTD Gene-Chemical Interactions
Set type: chemical
Association: gene-chemical associations by manual literature curation
Measurement: association by literature curation

Genes (25):
AR, CYP1A1, CYP1A2, CYP1B1, CYP2A6, CYP2B6, CYP2C19, CYP2C8, CYP2C9, CYP2D6, CYP2E1, CYP3A4, CYP3A5, CYP3A7, ESR2, SULT1A1, SULT1A3, THRB, UGT1A6, UGT1A7, UGT1A8, UGT1A9, UGT2A1, UGT2B11, UGT2B15

Gene list: 1-naphthol
A naphthol carrying a hydroxy group at position 1. (Chemical Entities of Biological Interest Ontology, CHEBI_10319)
Link: http://ctdbase.org/detail.go?type=chem&acc=C029350
